# Thyroid_Amin09_4genes

Organism: Homo sapiens
Source: GeneSigDB
Tissue: Thyroid
Study organism: Human
Platform: affy_U133_X3P
Source paper: PMID 19047894, Table2b1

TABLE 2b. Highly Represented Gene Ontology Functional Terms in the Differential Expression Profiles of Thyroid-like Renal Cell Carcinoma Underexpressed in thyroid-like vs. clear cell and chromophobe renal cell carcinoma GO:0015031 (protein transport)  underexpressed genes  P=0.0289

Genes (4):
RAB29 ZFYVE16 RHOB CBLB
